# decreased circulating type I collagen C-terminal telopeptide level

Organism: Mus musculus
Source: Mouse Genome Informatics, Mammalian Phenotype annotations of single-gene genotypes

less than the normal amount of type I collagen C-terminal telopeptide (CTX) in the blood circulation; beta-CTX is released into the bloodstream during bone resorption and serves as a specific marker for the degradation of mature type I collagen

Genes whose perturbation gives this phenotype (4):
- M3.8.6Djba: M3.8.6Djba/M3.8.6Djba<+> PMID:14499351
- Atp6v0d2 (ATPase, H+ transporting, lysosomal V0 subunit D2): Atp6v0d2<tm1Ywc>/Atp6v0d2<tm1Ywc> PMID:17128270
- Ptpre (protein tyrosine phosphatase receptor type E): Ptpre<tm1Ael>/Ptpre<tm1Ael> PMID:14528021
- Gulp1 (GULP, engulfment adaptor PTB domain containing 1): Gulp1<tm1.2Kimj>/Gulp1<tm1.2Kimj> PMID:36870066

Identifier: MP:0031073
Synonyms: reduced circulating type I collagen C-terminal telopeptide level
Parent terms: is a decreased circulating protein level; is a abnormal circulating type I collagen C-terminal telopeptide level
